Transcription factor: MBP1 (transcription factor MBP1)
Species: Saccharomyces cerevisiae
Database: TFLink, small- and large-scale evidence

Targets (883):
AAD16, ABF1, ACA1, ACC1, ACH1, ACM1, ACO1, ACT1, ADE16, ADE3, ADH6, ADR1, ADY4, AEP3, AFG2, AFR1, AFT1, AGA1, AGA2, AGP2, AGX1, AHC2, AHP1, AIM20, AIM34,
AIM41, AIM44, ALD3, ALD5, ALD6, ALF1, ALG14, ALG9, ALK1, ALT1, AMA1, AMN1, ANB1, AOS1, APC2, APE1, API2, APJ1, APN1, APT2, AQR1, AQY2, ARG1, ARG3, ARG4,
ARG5, ARP2, ASA1, ASF1, ASH1, ASK10, ASN2, ATG1, ATG11, ATG16, ATG22, ATG29, ATG3, ATG32, ATG36, ATG38, ATG7, ATG8, ATG9, ATH1, ATP16, AXL2, AZF1, BAP2, BAT2,
BCY1, BDF1, BEM2, BEM4, BGL2, BIO2, BLS1, BRP1, BTN2, BUB1, BUD31, BUD32, BUD4, BUD9, BUR6, BXI1, CAF120, CAF40, CAP1, CAT2, CCW12, CDC13, CDC19, CDC21, CDC39,
CDC45, CDC55, CDC6, CDC60, CDC7, CDC9, CDS1, CHA1, CHS1, CHS2, CHS7, CIK1, CIN2, CIN4, CIN8, CIT3, CLA4, CLB1, CLB2, CLB5, CLB6, CLD1, CLN1, CLN2, CLN3,
CLP1, CMC1, CNL1, COG4, COP1, COQ10, COQ3, COS1, COS3, COS4, COS5, COS6, COS7, COS8, COX10, COX17, COX19, COX7, CPA2, CPR6, CPR8, CRG1, CRH1, CSR2, CTF18,
CTS1, CUE4, CUS1, CUZ1, CWC23, CWP1, CWP2, CYC1, CYC3, CYT1, DAL5, DAN1, DBF2, DBP2, DBP6, DCG1, DCI1, DCS2, DDI2, DDI3, DDR2, DDR48, DIF1, DIN7, DIT1,
DLD3, DML1, DNF2, DPB2, DSE1, DSE2, DSE4, DSF2, DSS4, DUN1, ECL1, ECM1, ECM11, ECM13, ECM18, ECM33, ECM38, ECM5, ECM8, EDC2, EDS1, EEB1, EFB1, EGD2, EGT2,
ELA1, ELG1, ELO1, EMW1, ENA1, ENA2, ENV9, EPT1, ERB1, ERG25, ERG26, ERG4, ERG8, ERG9, ERO1, ERP3, ERP5, ERR1, ERR2, ERV25, ERV41, ESC8, EST1, EXG1, FAA4,
FAR7, FAS1, FET3, FET4, FEX1, FEX2, FHN1, FIG1, FIR1, FIT2, FIT3, FKS1, FKS3, FLO9, FLX1, FMO1, FMP30, FMP52, FPR4, FRE1, FRE5, FRE7, FRE8, FRT1, FUM1,
FUS1, FUS3, FZF1, GAD1, GAL4, GAS1, GAS3, GAT3, GCD10, GCD6, GCN3, GCR1, GCS1, GCY1, GDE1, GDH1, GDH3, GGA1, GIC1, GIC2, GIN4, GIP3, GLO1, GLY1, GMH1,
GNA1, GND2, GOR1, GOT1, GPG1, GPH1, GPM2, GPM3, GPP2, GPX2, GRC3, GRE3, GTR1, GTT3, GUP2, GWT1, GYL1, HAP5, HAT1, HCM1, HEM12, HEM4, HHF1, HHO1, HHT1,
HIS4, HLR1, HMG2, HO, HOL1, HOR7, HOT13, HPR1, HRI1, HSC82, HSL1, HSP10, HSP104, HSP12, HSP150, HSP26, HSP30, HSP31, HSP32, HSP33, HSP42, HSP60, HSP82, HST2, HST4,
HTA1, HTA2, HTB1, HTB2, HTS1, HUB1, HUG1, HUL5, HXT10, HXT17, HXT5, IBD2, ICL1, ICP55, IDP2, IDP3, IES4, IES6, IGD1, INO1, INO4, IPI3, IQG1, IRA1, IRC15,
IRC23, IRC8, IRR1, ISN1, ISR1, ISU2, IVY1, IZH4, JEM1, JJJ2, KAP120, KAR4, KAR9, KIP1, KNH1, KRE6, KTR2, LAC1, LCB4, LCL1, LCL2, LEA1, LIP1, LRG1, LRO1,
LSM3, LSM4, LTV1, LYS9, MAE1, MAG2, MAK32, MAL32, MAL33, MAS2, MBP1, MCD1, MCH4, MCM2, MCR1, MDH1, MDH2, MDM20, MDM31, MDM35, MDS3, MEC1, MED4, MEI5, MEP1,
MEP3, MET4, MET6, MEX67, MF(ALPHA)1, MFA1, MGA1, MGM101, MGS1, MHR1, MIC27, MIF2, MIR1, MKC7, MKS1, MLH3, MLS1, MMM1, MMP1, MNN1, MNN2, MNN5, MNN9, MOB2, MOH1,
MON1, MOT1, MOT3, MPC54, MPM1, MRC1, MRF1, MRL1, MRP10, MRP2, MRP51, MRP8, MRPL20, MRPL24, MRPL31, MRPL4, MRPL40, MRPL44, MRPS35, MRS3, MRS6, MSA1, MSA2, MSB2, MSC1,
MSC6, MSH2, MSH6, MSL1, MSN2, MST28, MSY1, MTC6, MTF1, MTF2, MTQ1, MTQ2, MTR3, MUM2, MUM3, MVD1, NAB3, NAM2, NAT1, NCA2, NCA3, NCP1, NDD1, NDJ1, NFS1,
NGL1, NHA1, NIP100, NIS1, NKP1, NNF1, NOG1, NOP6, NPL6, NQM1, NRG1, NRG2, NRM1, NRP1, NTE1, NTH1, NUD1, NUP42, NUT2, NVJ1, OCA2, OCH1, ODC2, OM45, OPY2,
ORC2, ORC4, OSM1, OST2, OTU1, OTU2, OXA1, OYE3, PAC10, PAH1, PAT1, PAU2, PAU22, PCF11, PCL1, PCL2, PCL6, PCL8, PDC1, PDC5, PDH1, PDR1, PDR15, PDR16, PDR18,
PDR5, PDS1, PDS5, PEP4, PET127, PET494, PET54, PEX10, PEX27, PEX28, PFD1, PGK1, PHM7, PHO12, PHO3, PIM1, PIN4, PIR3, PKH2, PLB2, PLC1, PLM2, PMA1, PMI40, PMT2,
PNT1, POL1, POL12, POL30, POL32, POL4, POP3, POP4, POR1, POS5, POT1, PPH21, PPN1, PRB1, PRD1, PRE1, PRE7, PRI2, PRM15, PRM4, PRM5, PRM6, PRP39, PRX1, PSA1,
PSY2, PSY3, PTC5, PTC7, PTK1, PTM1, PUB1, PUP3, PXA2, PYC1, QCR6, QDR3, RAD1, RAD16, RAD27, RAD3, RAD51, RAD53, RAD54, RAD61, RBA50, RBD2, RBL2, RCE1, RCF2,
RCL1, REC104, RED1, REG1, REG2, REH1, REV3, RFA1, RFA2, RFA3, RFC1, RFC3, RFC4, RFC5, RFX1, RGT1, RHB1, RIF1, RKM5, RLF2, RLM1, RML2, RMR1, RNH202, RNH203,
RNP1, RNR1, RNR2, RNR4, ROM1, ROX1, ROY1, RPA34, RPL16A, RPL21A, RPL31A, RPL33B, RPL37B, RPL43A, RPL7B, RPL9A, RPO41, RPS0B, RPS16A, RPS1A, RPS22B, RPS23B, RPS9A, RRD2, RRF1,
RRN10, RRP40, RRP43, RRT13, RRT14, RRT6, RSM10, RSP5, RTC2, RTC4, RTS2, RTS3, RTT107, RVB1, SAC1, SAE2, SAM1, SAM3, SAP4, SBH1, SCJ1, SCP1, SCP160, SCS2, SCW10,
SCW11, SDH5, SEC14, SEC16, SEC20, SEC23, SEC8, SED1, SEN1, SEN2, SEN34, SET6, SFG1, SGT2, SHO1, SIM1, SIP4, SIS1, SIT1, SKG6, SKI7, SKO1, SKY1, SLD2, SLM4,
SLY1, SMA1, SMB1, SMC1, SMC3, SMD2, SMF1, SNA2, SNF11, SNF7, SNO3, SNO4, SNQ2, SOL4, SOR2, SPC98, SPE1, SPI1, SPO12, SPO16, SPO20, SPO73, SPP2, SPS18, SPT21,
SQT1, SRD1, SRL1, SRL3, SRM1, SRO9, SRP1, SRV2, SSA1, SSA2, SSE2, SST2, SSU1, STB1, STI1, STL1, SUA7, SUL1, SUR1, SUR2, SUR7, SUV3, SVS1, SWC7, SWE1,
SWI1, SWI4, SWI5, SWT1, SYC1, SYM1, TAF12, TAF9, TAL1, TBS1, TCO89, TDA1, TDA11, TDA2, TDA5, TDH1, TDH3, TEF1, TFC7, TFC8, TFS1, TGS1, THI12, THI22, THI5,
THI6, THI80, TIM23, TIR1, TIR3, TIS11, TLG2, TMA16, TMA17, TMC1, TMN2, TOA1, TOD6, TOF1, TOS1, TOS2, TOS4, TOS8, TPM1, TPO3, TPS2, TPT1, TRE1, TRF5, TRM2,
TRM732, TRS33, TSA1, TSA2, TSL1, TUB4, TUM1, TVP18, TVP23, TY1A-PR3, TY1B-DR3, TY1B-LR1, TY1B-PR3, TY3A-G, TY3B-G, UBC7, UBC8, UBP13, UBP7, UBP8, UBX4, UBX6, UFE1, UGA1, UGA3,
UGO1, UIP3, ULA1, ULP1, URA3, USA1, USB1, USV1, UTP4, VAC14, VBA4, VHS1, VIK1, VMA13, VPS16, VPS55, VPS71, VPS75, VPS8, VTC1, VTC3, VTI1, WBP1, WHI2, WHI3,
WSC2, WSS1, WTM1, WTM2, YAT1, YCF1, YCH1, YCK2, YDC1, YDJ1, YEF3, YET2, YGP1, YHP1, YIG1, YIP3, YKE2, YOX1, YPK9, YRA1, YRF1-1, YRF1-2, YRF1-3, YRF1-5, YRF1-6,
YRF1-7, YSP2, YSW1, YTA6, YUR1, ZPS1, ZRT1, ZWF1
